Transcription factor: ZNF763 (zinc finger protein 763)
Species: Homo sapiens
Database: ChEA3 tissue library, breast
Content: genes co-expressed with the factor in samples of this tissue

Co-expressed genes (300):
ZNF439, ZNF69, ZNF844, ZNF558, SPEF2, BCL2L14, ZNF716, LRRC74BNL, ZNF329, NPHP1, POLN, CTD-2547L16.3, PHYHD1, CCDC198, SLC25A16, IDO2, ZFP14, ATP1A4, TMEM116, ZNF674, CRYZL1, MORN3, AKR7L, AL354828.2, ZNF713,
PNLIPRP1, ZNF440, C2orf92, TCF23, ZNF266, HFE, ZFPM2, ZNF554, CFAP221, C17orf75, LRRC2, NPFFR1, LRRC36, MAP3K15, SNX29P2, ZNF606, LRRIQ1, AGBL4, TSPAN10, FLT3LG, CTD-3088G3.8, ZNF136, CFAP74, PSPN, ZNF396,
CASP16P, TRIM73, NLGN4Y, ZNF665, SLC51A, LILRA2, RP11-648O15.1, LRTOMT, ZNF528, KIF6, CNR2, BKGD, C5AR2, RP11-15G8.1, LRRC57, CCL16, SLC19A4P, ZNF230, DNAAF6, CCDC163, RP11-231P20.2, ZNF43, FAM153B, ZNF702P, GTF2IRD2,
RP11-390M11.1, CCDC62, TTLL9, KCNA7, CCNB3P1, ZNF83, NOS2P3, LRRC37A7P, SEC31B, VSIG1, ZNF101, TAPT1, PRND, ZNF90P3, ZNF726, PLCXD1, ZNF667, C16orf95, ZNF677, SMIM31, TMEM67, HEMK1, ZC3H12D, ABHD18, ZNF662,
SLC25A34, PRORY, GTF2IP7, RP1-296G17.3, DAPK2, KCTD19, RP11-169L17.3, MRLN, RP11-339B9.1, MDS2, ZNF556, AC110926.4, ZNF529, ZFAND4, SPINK1, TLCD3B, ABCB9, ZNF577, CA5A, TMEM266, CATSPERG, NANOG, GABPB2, ZNF154, OTOA,
TVP23C, NLRP12, FUT2BP, CNKSR3, RP11-382D8.5, VENTXP4, CTC-281F24.3, ZNF793, DRC3, ZNF321P, RP11-288H12.3, PDCD6IPP2, SNTN, AGBL2, DRAXIN, KCNG4, ZNF225, CABP4, DDX50P1, ZNF491, FFAR1, PCDH11Y, PMCHL1, RP11-58E21.1, NMNAT1,
TBCCD1, C2orf81, ATP6AP1L, HAP1, KCTD6, CTD-3105H18.18, PRR23C, RASGRP3, CD180, WDR93, CFAP299, STMND1, ZNF682, RP11-568K15.1, UNGP1, ART4, CLNK, ZNF568, LRMDA, TMIGD2, ACER1, FFAR4, ZNF506, USE1, ZNF382,
TMEM169, NME6, MYOZ3, LPO, FCRL2, FTLP10, SLC47A1, CTD-2245F17.3, HINFP, OLA1P3, ACOXL, ODAD1, ZNF610, ODAPH, RP11-266I3.1, ZNF285, ZNF850, ZNF549, ZNF99, LRP2BP, IGHVII-20-3, MTCO1P25, FLG2, KIRREL3, CYP17A1,
ZNF605, CROCCP3, CRX, SPACA9, SAG, PTGES3L, P2RX4, PCDHGA6, CCDC40, CDC20B, DGCR5, SLC36A2, NIBAN3, FAM227A, GTF2IRD2B, APELA, SPATA31A7, RP11-286N22.8, KIR3DX1, CTC-559E9.6, RILPL2, ZNF486, FADS6, RPSAP36, CDH7,
GSTM2, HOPX, RASEF, AS3MT, AC012454.4, ZNF383, ZNF490, AP006285.1, AP006285.2, LRRC49, ZNF611, EIF1AY, SEC14L6, RP11-586D19.1, RAD51D, CHST6, CACNB4, RP11-252A24.2, SLC9A7P1, NOS1, ZNF264, SLC26A8, PRKG2, RPL10P3, MANSC1,
ATP1B4, RP11-308D16.2, ZNF347, ZNF790, IFT20, SLC9B1, GOLGA8R, CYP4V2, LIN28A, LRRC37A11P, TRPV1, CCDC150, SIGLEC8, ZBTB25, RP11-111M22.2, RP11-444E17.6, DYNC2LI1, AKAP6, KB-1980E6.2, FCAR, ZNF846, FAM131A, RP13-130D24.1, PCDHGA5, ALG11,
MAST1, AC016712.1, ZNF875, SEMA4F, SLC52A1, MAGEB10, MSH5, RP11-646I6.3, AL354828.1, DMBX1, P2RY8, CA5B, MS4A10, PKD1L2, SLC5A5, MRPS17P1, SETD4, CYB5R5, NALF1, ACBD7, OR7D2, CYP3A43, SLC13A4, THAP6, GPR82
